Organism: Homo sapiens
Source: miEAA, Cellular miRNAome Highly expressed mature

microRNAs (11):
hsa-miR-10b-5p, hsa-miR-92a-3p, hsa-miR-22-3p, hsa-miR-99b-5p, hsa-miR-21-5p, hsa-miR-191-5p, hsa-miR-143-3p, hsa-let-7a-5p, hsa-miR-27a-3p, hsa-miR-100-5p, hsa-let-7f-5p

microRNA set: Highly expressed in Osteoblast
